Organism: Mus musculus
Source: Alliance of Genome Resources disease annotations
Evidence codes: IEA electronic annotation

Associated genes (1):
- Champ1 (chromosome alignment maintaining phosphoprotein 1): implicated via orthology, IEA based on CHAMP1 (Hsa)

Disease: neurodevelopmental disorder with hypotonia, impaired language, and dysmorphic features
An autosomal dominant intellectual developmental disorder characterized by global developmental delay, intellectual disability, severe speech impairment, hypotonia, distinctive craniofacial features, and variable multisystem involvement that has material basis in de novo heterozygous mutation in the CHAMP1 gene on chromosome 13q34.
Identifier: DOID:0070070
Synonyms: autosomal dominant intellectual developmental disorder 40; autosomal dominant mental retardation 40; autosomal dominant non-syndromic intellectual disability 40; CHAMP1 disorder; CHAMP1-related neurodevelopmental disorder; INTELLECTUAL DISABILITY, AUTOSOMAL DOMINANT 40
Parent terms: is a autosomal dominant intellectual developmental disorder
